# Hemopoietic stem cells, Blood

Organism: Homo sapiens
Source: singleCellBase
Tissue: Blood

Markers, PMID 32788748 (2):
GATA2 CYTL1

Papers: Single-cell landscape of immunological responses in patients with COVID-19
